# CSNK1D (casein kinase 1 delta)

Organism: Homo sapiens
Source: KEA3, STRING library
Content: functional partners from STRING

Associated proteins (1349):
A1BG-AS1, AAK1, AANAT, ABCB1, ABCB11, ABCB4, ABCB5, ABCC11, ABCC9, ABL1, ABL2, ABTB1, ACBD7, ACE, ACLY, ACTA1, ACTA2, ACTB, ACTC1, ACTG1, ACTG2, ACTN3, ACTR1A, ADIPOQ, AGO1,
AGO2, AGO3, AGO4, AHI1, AJUBA, AKAP9, AKT1, ALAS1, ALB, ALKBH8, ALMS1, ALYREF, ANAPC1, ANAPC5, ANKLE2, ANKRD40, ANKRD44, ANKRD49, ANTXR1, ANTXR2, AP1B1, AP2B1, AP3B1, AP3B2, AP4B1,
APBB2, APC, APH1A, APH1B, APOL1, AQP1, AQP10, AQP4, AR, AREG, ARF1, ARF3, ARF4, ARF5, ARFGAP1, ARHGAP27, ARHGAP35, ARHGEF10, ARHGEF10L, ARHGEF11, ARNT, ARNT2, ASAP1, ASF1A, ASPM,
ATF5, ATG9A, ATM, ATP6V1D, ATR, AURKA, AURKB, AURKC, AVP, AXIN1, AXIN2, B9D1, B9D2, BACE1, BANF1, BANF2, BHLHE40, BHLHE41, BICC1, BLM, BMAL1, BMAL2, BMP2K, BMP7, BMS1,
BORA, BORCS5, BRCA1, BTAF1, BTBD9, BTRC, BUD23, BYSL, C2CD3, CACNA1C, CACNG2, CALM1, CALM2, CALM3, CAMK1, CAMK1G, CAMK4, CAMKK1, CAMKK2, CARM1, CC2D2A, CCN4, CCNA1, CCNB1, CCND1,
CCNK, CCNQ, CCP110, CCT5, CD59, CDC20, CDC27, CDC37, CDC42, CDC42BPA, CDC42BPB, CDC42BPG, CDC50B, CDC7, CDH1, CDK1, CDK10, CDK11A, CDK11B, CDK13, CDK14, CDK15, CDK16, CDK17, CDK18,
CDK2, CDK3, CDK4, CDK5, CDK5R1, CDK5RAP2, CDK6, CDK8, CDKL1, CDKL2, CDKL4, CENPA, CENPL, CENPS, CEP131, CEP135, CEP152, CEP162, CEP164, CEP192, CEP250, CEP290, CEP41, CEP43, CEP57,
CEP63, CEP70, CEP72, CEP76, CEP78, CEP83, CEP89, CEP97, CETN2, CHD6, CHEK1, CHEK2, CHKA, CHKB, CHMP2B, CHRNA2, CHRNA3, CHRNA4, CHRNA6, CHRNB2, CHRNB4, CHST12, CKAP5, CKS1B, CLASP1,
CLK1, CLK3, CLK4, CLOCK, CLSPN, CMPK1, CNBD2, CNIH1, CNIH2, CNIH3, CNNM4, CNTRL, COL1A2, COL2A1, COL4A2, COL7A1, COPB1, COQ8A, CPAP, CPLX4, CREB1, CREBBP, CREM, CRP, CRPPA,
CRTC1, CRY1, CRY2, CRYBA1, CRYBB1, CRYL1, CRYM, CSAD, CSNK1A1, CSNK1A1L, CSNK1E, CSNK2A1, CSNK2A2, CSNK2A3, CSNK2B, CST3, CST8, CTNNB1, CTSC, CTSZ, CUL1, CUL5, CWC27, CYBC1, CYSLTR1,
DAB2IP, DACH2, DACT1, DACT2, DACT3, DBF4, DBF4B, DBNDD2, DBNL, DBP, DBT, DCAF13, DCHS1, DCHS2, DCK, DCP2, DCTN2, DCTN3, DDX1, DDX10, DDX17, DDX18, DDX21, DDX27, DDX28,
DDX31, DDX39A, DDX39B, DDX3X, DDX4, DDX46, DDX47, DDX49, DDX5, DDX50, DDX51, DDX52, DDX54, DDX55, DDX56, DDX59, DDX6, DELEC1, DHX15, DHX37, DHX38, DHX8, DIDO1, DIMT1, DISP2,
DNAJB5, DNAJC5B, DOK5, DPH3, DRICH1, DSN1, DTD1, DUS1L, DUSP1, DUSP12, DUSP5, DUSP6, DUSP7, DUSP9, DVL1, DVL2, DVL3, DYNC1H1, DYNC1I2, DYNLL1, DYRK1A, DYRK1B, DYRK3, DYRK4, E2F2,
E2F4, EBAG9, EDC3, EEF1D, EGF, EHD1, EIF2AK1, EIF2AK4, EIF2B3, EIF3E, EIF3H, EIF5B, EIF6, ELP1, ELP2, ELP3, EMG1, ENAM, ENO3, ENTPD3, EP300, EPHB2, EPHB3, EPS15, EPS15L1,
ERCC6, ESPL1, ESPN, ESR2, ESRP1, ESRP2, ETS2, EVI5, EXOC7, EXOSC6, EYA1, EYA3, F5, F8, FAM110B, FAM199X, FAT1, FAT3, FAU, FBF1, FBL, FBXL13, FBXL15, FBXL3, FBXL6,
FBXL7, FBXO11, FBXO16, FBXO42, FBXW11, FBXW8, FCF1, FGF23, FHL1, FILIP1L, FJX1, FKBP8, FKBP9, FKBPL, FLII, FLT4, FMR1, FN3KRP, FOLR1, FOS, FOXK1, FOXO1, FRS2, FRZB, FXR1,
FXR2, FZD1, FZD10, FZD2, FZD3, FZD4, FZD5, FZD6, FZD7, FZD8, FZD9, FZR1, G3BP2, GAB1, GABARAPL1, GABARAPL2, GABBR1, GABBR2, GADL1, GAK, GAPDH, GAPVD1, GATA1, GATB, GDF10,
GEMIN7, GFI1, GHRHR, GIGYF2, GJA1, GLI1, GLI2, GLI3, GNA11, GNAL, GNAQ, GNAS, GNB1, GNB2, GNB3, GNB4, GNB5, GOLGA2, GORASP1, GOSR2, GPHN, GPR149, GPS1, GRAP, GRB2,
GRIA1, GRID2IP, GRK2, GRK3, GSK3A, GSK3B, GTF2B, GTF2F1, GYS2, H2BC21, H3-3A, H3-3B, H3-4, H3-5, H3-7, H3C1, H3C10, H3C11, H3C12, H3C13, H3C14, H3C15, H3C2, H3C3, H3C4,
H3C6, H3C7, H3C8, H4C1, H4C11, H4C12, H4C13, H4C14, H4C15, H4C16, H4C2, H4C3, H4C4, H4C5, H4C6, H4C7, H4C8, H4C9, HAUS1, HAUS2, HAUS3, HAUS4, HAUS5, HAUS6, HAUS7,
HAUS8, HCG27, HCRT, HCRTR2, HDAC1, HDAC5, HEATR1, HEATR5A, HELT, HES1, HES2, HES3, HES4, HES6, HES7, HEY1, HEY2, HEYL, HFE, HGS, HIF1A, HILPDA, HIPK1, HIPK2, HIPK3,
HIPK4, HLF, HMMR, HMOX1, HMOX2, HOXD12, HRAS, HSF2, HSF5, HSP90AA1, HSPA14, HSPA8, HSPH1, HTR3B, HTT, HYAL2, ID1, ID3, IDE, IFI27L2, IGF1R, IGHMBP2, IHH, IKBKB, IKZF4,
IL2RB, IL4R, ILKAP, IMP3, IMP4, INCENP, INS, INSL5, IPO11, IPO5, IQCB1, IRAK4, IRF3, ISOC1, ITPR1, ITPRID2, ITSN2, JPT2, JUN, KAT6A, KAT6B, KCNJ1, KCNV2, KCTD11, KCTD19,
KDM1A, KDR, KIF11, KIF24, KIFC1, KIFC2, KLC1, KLF10, KLF14, KLHDC1, KLHDC10, KLHDC2, KLHDC9, KLHL7, KMT2B, KMT2D, KMT5A, KPNA1, KRAS, KRR1, KTI12, LATS1, LATS2, LEF1, LEKR1,
LEP, LHX4-AS1, LIMD1, LIMD2, LMAN1, LMAN1L, LMAN2, LMAN2L, LPP, LRCH4, LRGUK, LRP5, LRRK1, LRRK2, LSM8, LTV1, LURAP1, MAD2L1, MAF1, MAN2C1, MAP1A, MAP2K5, MAP2K6, MAP3K1, MAP3K14,
MAP3K19, MAP3K9, MAP4, MAP4K4, MAPK1, MAPK10, MAPK11, MAPK12, MAPK13, MAPK14, MAPK15, MAPK3, MAPK6, MAPK7, MAPK8, MAPK9, MAPKAPK2, MAPKAPK3, MAPRE1, MAPRE2, MAPRE3, MAPT, MARK2, MARK4, MAST1,
MASTL, MBNL1, MBNL2, MCFD2, MCM5, MDM2, MED15, MED18, MEF2D, MEI1, MEIS1, MFNG, MINK1, MKNK2, MKS1, MMGT1, MOB1A, MOCS3, MON1A, MON1B, MORC1, MORF4L1, MOS, MPHOSPH10, MRPL15,
MT-CO3, MTNR1A, MTNR1B, MTSS1, MYB, MYC, MYH11, MYH6, MYH9, MYLK2, MYLK4, MYO3B, MYO5A, MZT1, MZT2A, MZT2B, NALCN, NAXE, NCAPH, NCOA1, NCOA2, NCOA3, NDC80, NDE1, NDFIP2,
NEDD1, NEDD4, NEK2, NEK4, NEK5, NEK9, NF1, NFATC1, NFATC2, NFIL3, NFYA, NFYB, NIM1K, NINL, NKAIN4, NKD1, NKD2, NKRF, NKTR, NLE1, NLK, NME7, NOB1, NOC4L, NOCT,
NOL11, NOL6, NOP14, NOP56, NOP58, NOTCH1, NPAS2, NPHP1, NPHP4, NPLOC4, NR1D1, NR1D2, NR3C1, NUDT14, NUF2, NUMA1, NUP133, NUP58, NXF2, OBSCN, ODF2, OFD1, OGFOD3, OGT, OPN4,
OPRD1, OPTN, OR10A4, OR1G1, OR3A2, OTUD7A, OXLD1, PACSIN2, PAFAH1B1, PARD6G, PASK, PATL1, PATL2, PAXIP1, PCBP2, PCDHA1, PCDHGC3, PCM1, PCNA, PCNT, PCYT1A, PCYT1B, PCYT2, PDCD11, PDE4A,
PDE4DIP, PDIK1L, PDP1, PER1, PER2, PER3, PEX14, PFN2, PHKG1, PHKG2, PHLDA1, PHRF1, PI4KB, PIK3C2A, PIK3C2B, PIK3C2G, PIK3CA, PIK3CG, PIKFYVE, PIM2, PIM3, PIP4K2A, PIP4K2B, PIP4K2C, PIP5K1A,
PIP5K1B, PIP5K1C, PIP5KL1, PKDREJ, PKN1, PKN2, PKN3, PLEKHG3, PLK1, PLK4, PML, PMM1, PMM2, PNCK, PNO1, POLA1, POLD1, POLDIP3, POLE3, POLR1A, POLR1F, POLR2A, POLR3A, POLR3E, POTEE,
POTEF, POTEI, POTEJ, PP2D1, PPARA, PPARGC1A, PPEF1, PPEF2, PPIA, PPIAL4A, PPIAL4D, PPIAL4F, PPIAL4G, PPID, PPIF, PPIG, PPIH, PPIL2, PPIL4, PPIL6, PPM1A, PPM1B, PPM1D, PPM1E, PPM1F,
PPM1G, PPM1K, PPM1L, PPM1M, PPP1CA, PPP1CB, PPP1CC, PPP1R1B, PPP2CA, PPP2CB, PPP2R1A, PPP2R1B, PPP2R2A, PPP2R2B, PPP2R2C, PPP2R2D, PPP2R5A, PPP2R5B, PPP2R5C, PPP2R5D, PPP2R5E, PPP3CA, PPP3CB, PPP3CC, PPP4C,
PPP5C, PPP5D1P, PPP6C, PPP6R1, PPP6R2, PPP6R3, PREB, PRELID3B, PRICKLE1, PRICKLE2, PRICKLE3, PRKAA1, PRKAA2, PRKACA, PRKACB, PRKACG, PRKAG3, PRKAR1A, PRKAR1B, PRKAR2A, PRKAR2B, PRKCB, PRKCD, PRKCE, PRKCH,
PRKG1, PRKG2, PRKX, PRUNE1, PSEN1, PSEN2, PSENEN, PSKH1, PSKH2, PSMA6, PSMC6, PSTK, PTGER4, PTGES3, PTGIR, PTH, PTPA, PTPN14, PTPN3, PTPRD, PUM1, PWP2, PYGO1, QTMAN, RAB11A,
RAB12, RAB1A, RAB1B, RAB3IP, RAB43, RAB8A, RABEPK, RABL6, RAD21, RAF1, RANBP2, RAPGEF1, RARA, RASA1, RASA3, RASAL2, RASAL3, RBBP4, RBBP7, RBM14-RBM4, RBM34, RBM4, RBM4B, RBPJL, RCL1,
REC8, REN, RFC1, RFNG, RGP1, RGS1, RGS10, RGS11, RGS12, RGS13, RGS14, RGS16, RGS17, RGS18, RGS19, RGS2, RGS20, RGS21, RGS3, RGS4, RGS5, RGS6, RGS7, RGS8, RGS9,
RHBDD2, RHOJ, RHOT2, RHOU, RIOK1, RIOK2, RIOK3, RIPK2, RIPK4, RNASEL, RNF220, RNF38, RORA, RORB, RORC, RPAP3, RPGRIP1L, RPN2, RPP14, RPP21, RPP25, RPP30, RPP38, RPP40, RPS10,
RPS11, RPS12, RPS13, RPS14, RPS15, RPS15A, RPS16, RPS17, RPS18, RPS19, RPS2, RPS20, RPS21, RPS23, RPS24, RPS25, RPS26, RPS27, RPS27A, RPS27L, RPS28, RPS29, RPS3, RPS3A, RPS4X,
RPS5, RPS6, RPS6KB1, RPS6KB2, RPS7, RPS8, RPS9, RPSA, RRP12, RRP36, RRP7A, RRP9, RTF1, RXRA, RXRB, SACK1G, SACK1H, SAE1, SALL1, SAR1A, SAR1B, SCFD2, SCGN, SCLT1, SCML1,
SCRIB, SCYL1, SCYL3, SDCCAG8, SEC13, SEC14L1, SEC22A, SEC22B, SEC22C, SEC23A, SEC23B, SEC23IP, SEC24A, SEC24B, SEC24C, SEC24D, SEC31A, SEC31B, SENP3, SEPTIN2, SERPINA1, SET, SETSIP, SFI1, SFN,
SFPQ, SGK2, SGK3, SGO1, SGSM1, SIRT1, SIRT2, SIX1, SKA2, SKOR1, SKP1, SKP2, SLC12A7, SLC16A3, SLC24A1, SLC2A10, SLC2A12, SLC2A13, SLC2A6, SLC2A8, SLC38A10, SLC4A7, SMAD2, SMAD3, SMC1A,
SMC1B, SMC2, SMC3, SMC4, SMO, SMYD5, SNAPIN, SNCA, SNRPF, SNU13, SNX24, SOD1, SOD3, SOX4, SOX9, SPAG6, SPATA20, SPDEF, SPOP, SRC, SRPK1, SRRM1, SRRT, SSMEM1, SSNA1,
SSTR1, SSTR2, SSTR3, SSTR5, ST8SIA5, STK16, STK17B, STK3, STK36, STK4, STK40, STRA6, STX5, SUDS3, SUZ12, SWSAP1, SYMPK, SYNGAP1, SYNRG, TAB1, TAF1, TAF1L, TAF9, TANC2, TBC1D8,
TBL3, TBPL1, TCF7L1, TCTN1, TCTN2, TCTN3, TDG, TDP1, TDRD12, TDRD5, TEF, TEN1-CDK3, TEPSIN, TFDP1, TFDP3, TGFA, TGFB1, TGFBRAP1, THOC1, TIA1, TIMELESS, TIPIN, TLE3, TLE5, TLK1,
TLK2, TMED10, TMED2, TMEM115, TMEM120B, TMEM127, TMEM216, TMEM52, TMEM67, TMEM72, TMEM87A, TMEM9B, TNIP2, TOE1, TOMM22, TOP1MT, TOX3, TP53, TP53BP1, TP53RK, TPD52L3, TPK1, TPR, TPRKB, TPX2,
TRA2A, TRAPPC1, TRAPPC10, TRAPPC2, TRAPPC2L, TRAPPC3, TRAPPC4, TRAPPC5, TRAPPC6A, TRAPPC6B, TRAPPC9, TRIB2, TRIM9, TRIP6, TRMT112, TSC2, TSHZ2, TSPYL1, TSPYL2, TSPYL4, TSPYL5, TSPYL6, TSR1, TSSK1B, TSSK2,
TSSK3, TSSK4, TSSK6, TTBK2, TTK, TUBA1A, TUBA1B, TUBA1C, TUBA3C, TUBA3D, TUBA3E, TUBA4A, TUBA8, TUBAL3, TUBB, TUBB1, TUBB2A, TUBB2B, TUBB4A, TUBB4B, TUBB6, TUBB8, TUBB8B, TUBD1, TUBE1,
TUBG1, TUBG2, TUBGCP2, TUBGCP3, TUBGCP4, TUBGCP5, TUBGCP6, UBE2A, UBE2B, UBE2E2, UBE2I, UBE3A, UBR1, UBR2, UBXN7, UCK1, UCK2, UCKL1, UHRF1, UQCR11, USO1, USP10, USP16, USP2, USP21,
USP28, USP4, USP50, USP8, UTP11, UTP14A, UTP14C, UTP15, UTP18, UTP20, UTP25, UTP3, UTP4, UTP6, VAMP7, VANGL1, VANGL2, VEZF1, VIPR2, VPS11, VPS13B, VPS16, VPS18, VPS39, VPS41,
WBP11, WDR3, WDR36, WDR43, WDR46, WDR64, WDR75, WDR82, WEE1, WEE2, WIF1, WNT1, WNT3A, WNT4, WNT5A, WWTR1, XAB2, XPNPEP3, XPO4, XPO6, YAP1, YEATS2, YIF1A, YIF1B, YJEFN3,
YKT6, YME1L1, YWHAB, YWHAE, YWHAG, YWHAH, YWHAQ, YWHAZ, ZAN, ZC3HAV1, ZCCHC4, ZDHHC17, ZFP91, ZNF180, ZNF263, ZNF362, ZNF394, ZNF554, ZNF556, ZNF57, ZNF618, ZNF771, ZNF772, ZP2
